Gene set: increased core body temperature
Species: Mus musculus (genes given as human orthologs)
Database: Harmonizome dataset MPO Gene-Phenotype Associations
Description: increased degree of heat natural to the internal center of a living being (Mammalian Phenotype Ontology, MP_0011016)
Link: http://www.informatics.jax.org/searches/Phat.cgi?id=MP:0011016
Set type: phenotype
Association: gene-phenotype associations from phenotyping studies of knockout mice
Measurement: association by various assays depending on phenotype

Genes (8):
AGRP BCAT2 PTPN1 RYR1 SERTAD2 SIK3 TAAR1 TPH2
